NONMMUG003703
Mus musculus, miEAA, NPInter mature

microRNAs (6):
mmu-miR-153-3p mmu-miR-1962 mmu-miR-485-5p mmu-miR-128-3p mmu-miR-6539 mmu-miR-452-3p
